Gene set: missense
Species: Homo sapiens
Database: Harmonizome dataset GeneRIF Biological Term Annotations
Set type: biological term
Association: gene-biological term associations from literature-supported statements describing functions of genes
Measurement: association by literature curation

Genes (1190):
NEFL, GPI, HFE, LRP5, CREBBP, NF1, LDLR, POLG, NOTCH1, F13A1, BBS1, EYS, CHRNA4, PSEN1, KRT74, ACE, DRD3, TGFBI, CHRNB3, TPO, DRD1, ADGRG1, GHSR, CDKN2A, PKP2,
CTSK, HPS6, CFH, LRP1, MLH1, TMIE, MYBPC3, SYK, SDHD, KRT14, SATB1, CCDC88C, PLCB4, DAZL, CHRNA3, PEX12, GCLC, DCTN1, CFTR, CLN8, KCNV2, ARSB, G6PC2, DNAJC13, PROS1,
OXTR, ATP2C1, MMP20, C2, FURIN, MAGEE1, SOD2, KCNE5, PRSS1, INHA, SLC2A9, AGL, ZEB2, FRAS1, ESR1, CDKL5, GPIHBP1, ATP7A, ADAMTS13, NLRP12, CNGA3, VPS13B, IFT122, LHB, CTSC,
CYP17A1, CRB1, MPG, IL2RA, NPC1, BMPR2, FHL1, PITX2, IDUA, TOP1, SGSH, ERCC5, MYO7A, PKD1, PRODH, SCN4A, DICER1, BRAF, COX6B1, GNAT2, CASR, TPH1, PTPN11, TTR, FGB,
SCN5A, DMD, CRYGC, EGR2, DUOX2, SFTPD, EZH2, CAV3, ORC4, SPTBN2, HYCC1, CDH23, CEMIP2, MUTYH, ITK, FAAH, GBE1, NECTIN4, NOD2, FGD1, MYOZ2, CPOX, IKBKG, VCP, H6PD,
TK2, EWSR1, PTPN22, MET, DES, COL1A2, EXTL3, DNAAF4, PIK3CG, COL1A1, RYK, CYP19A1, DPP6, PRDM1, UBIAD1, KANK2, MDM2, BMP4, RETN, PMS2, GHRL, MYH9, DSC2, CALCOCO2, SACS,
BEST1, NOTCH3, MRAP, HDAC4, SLC35A3, WDR76, COL7A1, MFN2, CRYAA, TACSTD2, PRRT2, SRGAP1, FGFR3, POT1, PTK2B, VCL, SH2B1, SFTPA1, SMARCA2, ABCB4, LPL, OXCT1, CRYGS, OPA1, MBTPS2,
RP1, KRT1, C9orf72, CSNK1D, CHST6, WNT16, C1QB, SLC45A2, MT-ND6, ZNF408, MXD1, SGCA, INSR, ESRRA, FGFR2, NKX2-1, BDNF, REN, NSDHL, SIX3, CLRN1, ALS2, HJV, SLC6A5, MHS2,
GH1, FLNA, PLA2G7, MPL, A4GALT, TNNI3, IVD, FSHR, FTL, FLNB, DPYD, FAS, PHOX2B, DAG1, SLC1A1, CACNA1H, ATM, VANGL2, ITGB1BP2, SHROOM3, TRPC6, DUSP6, CCKAR, TSHR, KCNQ1,
PALB2, SUMO3, BMP15, COL2A1, TP53BP1, RUNX1, CASQ2, GJA8, GJB2, PAFAH1B1, CD19, EPHA3, HR, TFF1, CSF1R, HBB, ATP7B, HRH3, ABCA3, SIGMAR1, SLC34A3, CLCN7, SETX, RPL11, KCNB1,
SEPTIN9, FBXW7, APC, ABCC2, CLDN16, KRT17, TRAPPC2, EGFR, HTRA1, GNAS, IL36RN, ADAR, AVP, ZPBP, RAC1, BTD, GCKR, CYP27A1, OSMR, RBM20, SUMF1, MT-ATP6, CHST8, SLC33A1, LNPEP,
CTNNB1, ECEL1, HNF4A, INF2, HOXD10, PHB1, LDB3, CYBB, MAP2K1, NHS, RXFP2, CYP21A2, ZDHHC9, EIF2B5, PLCG1, MID2, RALGAPA1, NLRP7, GABRG2, TNFRSF13B, FGG, TAF15, NGF, ANTXR2, SEMA3A,
POMT1, GLB1, MTMR2, HOXD13, GJA5, ROBO3, MOG, PCDH15, PUS1, ANO3, COL4A4, SLC4A1, PHF6, BID, GSTM1, HTR2C, F7, CACNA1A, TCF4, HLA-C, GNAT1, SERPINC1, NPHS2, DDX25, PEX1,
TPP1, STXBP2, ABL1, PAX9, SH3BP2, SPINT2, HGD, PSMB7, PRKACG, CETP, MNT, MSH6, PTCH2, PRNP, KRT12, GYPA, NOG, F11, AR, VHL, PPARGC1A, MVK, GNPTAB, KRAS, PAH,
ABCA1, LYST, CADM1, DSPP, SLC26A8, RGS16, ADCY5, HYLS1, ACTA2, DSP, CHRNA1, AK1, BSCL2, PQBP1, DNMT3B, LRP6, SLC25A4, OPN1MW, ABCC9, TERT, HGSNAT, CHN1, SERPINA6, MATN3, LAMA3,
CNGB3, MYOC, COL6A2, RANBP2, MT-ND4, POLB, NLRP3, CPT1B, ATP6V1B1, WWOX, CDAN1, CYCS, DNAJB6, CLCN5, GATA1, PRKCSH, CRYAB, MPZ, FLCN, PCNA, ATP1A2, TPH2, ZFPM2, RYR2, PDHA1,
TMPRSS3, BRCA1, IL10, PNPLA2, C3, MAPT, FLT3, TAB2, PRKN, LIPH, BPNT2, ITPA, CHEK2, UROD, ZBTB20, SLC19A2, DSG2, TREML2, CBL, CRH, EIF2S3, ACTB, CSTB, SURF1, SHOC2,
TTPA, CD40LG, HEXA, IL3RA, APOA1, NPR1, IL1B, CHM, L1CAM, WASHC5, COL3A1, USH2A, CAPN3, NDUFS1, GALNT3, COMT, ADRB3, ABCC6, TPM3, CFL2, PLXNB1, TRPV3, GCH1, HCFC1, THRB,
SLC12A3, ITGB3, SYNGAP1, SPRED1, BRCA2, SLC26A1, FBP1, THBD, FOXL2, SRD5A2, COL4A1, SLC2A10, MXI1, SYN3, CCL5, DKC1, CLCN2, DDHD2, SDHB, TAT, OCA2, TH, SLC6A3, NR3C2, GNRHR,
SMS, HBD, OTX2, IGF2R, PCSK9, MTHFR, GLUD1, ABCC8, RPS19, APOB, BCKDHA, IHH, PTAFR, RNASEL, ABCB6, ATP6V0A4, HLA-DQA1, ELAC2, APEX1, SOX10, ADH1B, WNT1, HCN4, PEX7, KCNJ2,
ZEB1, SEC63, SCN8A, F5, MTMR14, ATP2A2, HPS1, IGF1R, COCH, NDP, APOL1, PMP22, CRYGD, TBX22, CYLD, WNT10B, GLDC, RAC2, AAAS, MST1, AICDA, CLCN1, PKD2, ANLN, PHF8,
KIF1C, FOXC1, CHST3, NF2, GATA6, OPN1LW, MAOA, IMPDH1, SLC16A2, DPYS, DNAJC6, ASPA, DBI, ACVR1, ASXL1, PAX2, CRYBA4, RDH5, KCNQ2, HAX1, TGFBR3, CDH1, ABCB11, NOS3, SH3TC2,
STAT1, KRT83, FANCA, CSF2RA, HIBCH, NIPAL4, FOXO3, WRN, ST7, TNNT3, HLCS, RAG2, SCN2A, HBA2, LRP4, GLRB, PDE4D, THAP1, MT-CO1, G6PC1, CBS, CISD2, ECM1, NRAS, EDA,
MYPN, ABCG2, SHBG, RDH12, UTP4, VKORC1, GDF5, ACADVL, RAD51C, FGF23, KIT, NR3C1, UBR1, XDH, PDS5B, SLC4A4, RGS8, KCNC4, P2RX2, UBQLN2, GP9, CYB5A, PLEKHG5, TRPV4, FRMD7,
EDN3, NDUFAF4, TFAP2A, NEDD4L, ANKRD26, UBE2A, PARK7, GALT, SLC12A6, TSC2, PRKAR1A, ENG, RGS5, SMARCAL1, GAN, SIX6, CALR, POU4F3, MSX2, YARS1, TNK2, TBXT, CYP2C9, TMEM67, GRN,
ATRX, HEXB, SLC25A19, BARD1, KCNQ4, ADAMTSL2, TRIB3, MYO1C, CADPS2, SGCG, GJA3, HSD17B4, KCNH2, EDAR, NPR2, CP, TYR, MAPK14, SRY, SBDS, FPGS, KBTBD13, SLC6A8, SMAD2, TDP2,
CTSF, PLOD2, ALPL, AXIN1, PAM, PRORP, TLR4, BMPR1B, SCN4B, FOXC2, SIRT1, SLC29A3, KCNQ3, TBX1, CHRNB4, CXCR4, IGHMBP2, GDF9, SNCA, HSD3B1, MYCN, APTX, GPATCH8, SMC1A, P2RX7,
D2HGDH, F8, LOXHD1, TUBA1A, NCSTN, NOTCH4, MGAM, SCN11A, SLC19A3, F10, SOST, GJB4, HMBS, HAMP, TWNK, SLC25A38, ATL1, LDLRAP1, RAX, PHKA2, KMT2C, PKM, PROK2, DYSF, TGM1,
GATA4, TGIF1, WNT7A, BBS4, APP, SYNE1, PTCH1, PRPF31, HNF1B, DLG5, SERPING1, KRT6A, TNFRSF6B, PLN, CACNB4, FECH, ACTG1, KLHL41, CACNA1C, CYP2A13, FTO, NR0B1, GSTO1, DNAJC5, F9,
WNK4, CCT5, RGS2, UIMC1, GJA1, LMNA, ZNF469, TARDBP, SETD2, COL11A1, PDE6C, PHEX, FEZ1, PAX3, UGT1A1, UPB1, MAFB, AHI1, TF, MTRR, BAG3, DNM2, NTRK2, PRKDC, WNT10A,
SCN9A, SLC2A1, EGLN1, AQP2, PROKR2, COL9A3, CACNB2, FGA, SMUG1, NPHS1, RAG1, TBX5, WDR62, GCM2, BSND, ALG8, PLEC, GBA1, AFG3L2, MAP2K2, LAMA2, SEC23B, KCNJ8, SLC17A5, HIF1A,
TNNI1, ADAT3, GJC3, ALDH1A3, IDH1, GNRH1, DOK7, TPK1, KLK3, PTDSS1, CYP1B1, KRT3, MEFV, UGT1A10, SMARCB1, GLA, BIN1, MPO, NSD1, UQCRC2, OPN4, MUSK, HOXB13, DHDDS, DHCR24,
RGSL1, PRKCG, RHO, KRT9, FREM2, WAS, NFKB2, AGPAT2, CHRM2, PTEN, SLC5A2, AVPR2, CUBN, NYX, LRRK2, DLGAP1, MYH6, FERMT1, PDE4B, NIPA1, SLC26A3, ARX, SCRIB, TGFBR2, CHD7,
MEF2C, EXOSC3, COASY, SLC39A4, RFT1, DISC1, ADA, GDF6, TMEM43, TEAD1, TBC1D24, TOP2B, HSD17B10, APOE, MC3R, LMX1B, NT5C3A, GATA3, VPS37A, JAK2, SLC25A13, SOX9, APRT, FBLN5, GABRA1,
SLURP1, KEL, PRPF8, FZD6, AIRE, PRPF4, PKHD1, OPTN, CSRP3, MED23, CRYBB2, COLQ, MSX1, KIF7, AGT, SIL1, GGCX, PCSK1, POLH, HOXA2, GARS1, MSH2, KRT5, SLC22A12, MTM1,
SOS1, RSPO4, CRELD1, CSGALNACT1, DSE, MECP2, FMO3, PINK1, TNFRSF1A, GAA, MERTK, TGFB1, USP9Y, MLH3, RGS4, ATP13A2, MC1R, WNT9B, CHMP2B, CFI, BAX, ANG, STK11, CASK, CYP11B1,
SERPINA10, EPHA2, VNN1, GFRA1, MYBPC2, HSD11B2, TMEM18, NLRX1, NR5A1, ALDH4A1, G6PC3, MATR3, FUT1, IFNA2, ACTC1, ATP8B1, BCL2, SGCE, IDH2, SERPINA1, KCNA1, CTRC, BBS2, RHBDF2, SCN1A,
CHAT, MT-CO3, HSPB1, SHH, OPA3, RECQL4, TECTA, FGD4, JAG1, F12, AXIN2, SCNN1A, GJB6, GP1BB, ALDH7A1, UNG, HBG2, SQSTM1, VPS35, ABO, EDN1, SH2D1A, CALM1, AGXT, PROC,
PIK3CA, RNPC3, TP63, DDOST, TAFAZZIN, BMPR1A, OTC, PYGL, PHGDH, LGI1, SLC22A5, KALRN, PLP1, RS1, KCNJ11, TULP1, PSTPIP1, LBR, TRPS1, BRIP1, ARF6, KIF1B, FBN1, SCNN1B, PLIN2,
PJVK, ITGA2B, FZD4, BUB1B, KRT16, TCOF1, PSEN2, MASTL, TDG, POR, ABCD1, MAGEA11, GK, CHL1, TGFBR1, NBN, MYO1F, HRAS, DCX, TFAP2B, GALC, FOXP2, XBP1, GUCA1A, RET,
SYNE2, AGAP2, ACTA1, ADSL, HSF4, IL10RA, MYO15A, ICAM1, RPE65, TGM6, WWC1, TICAM1, NRG1, ADIPOQ, GNE, PAX8, ASL, DYNC2H1, TP53, PCDH19, PAX6, TYRP1, MLC1, TRPM6, KLF10,
SOD1, RAF1, RRM2B, IDS, OTOF, SYT14, WFS1, LEP, SMAD4, DHCR7, NIN, ANO5, HCCS, PRF1, ROR2, SMN1, POMT2, FMR1, AFF2, SDHA, UNC13D, MYO1A, TMPRSS6, NEIL2, CSF3R,
PPP2R1A, COL4A3, HNF1A, SMAD3, U2AF1, AQP4, MYH7, KIF5A, NDUFV1, TNNT2, RPL5, CHSY1, GJB1, DDC, DLGAP3, KRT4, CLN5, SNRNP200, UMOD, XAF1, GDAP1, UGDH, SLC7A9, RYR1, CLCNKB,
LAMB2, FOXP3, CCKBR, MITF, OFD1, CAMP, ESRRB, GCDH, CFAP57, MEN1, FHIT, GCK, IRF6, SLC26A4, DACT1, LEPR, NALCN, COL17A1, CELSR1, NTRK1, GUCY2C, FUS, AARS1, NEU1, SLC22A4,
RHAG, COG4, SFTPC, PANK2, HOMEZ, MMACHC, CTH, SPINK1, PDGFRA, ACTN1, JAK3, EVC, COL4A5, MED12, TCN2, TSC1, TPM2, CPE, VCAM1, SPTLC1, SLC4A11, PSMB8, DCLRE1C, TGM5, MYH2,
RAB27A, NPC2, KCNE3, FLT4, GALNS, EFHC1, ACVRL1, CTSA, SCNN1G, DDR2, INSL3, SMPD1, GUCY2D, FH, CDC73, ETFDH, TREX1, PNPLA1, MCFD2, VLDLR, SEMA7A, VWF, MYC, STAT3, NIPBL,
RUNX2, NPHP4, MRE11, HADHB, PRIMPOL, MYOM1, KCNJ10, FAH, PYCR1, ARSA, TWIST1, TET2, HMGCL, LIM2, PNKD, MC4R, SBF2, FGF3, ANOS1, G6PD, MYO5B, NFIX, GFAP, GJB3, SPAST,
CACNA1F, ERBB2, POMGNT1, NKX2-5, ALDH5A1, GP1BA, CDH13, WT1, HES7, ABCA4, PRPS1, KDR, VDR, MYO6, ATP1A3
